Organism: Caenorhabditis elegans
Source: WormBase phenotype annotations

Genes whose perturbation gives this phenotype (11):
- apr-1 (Adenomatous polyposis coli protein;Adenomatous polyposis coli protein-related protein 1): (allele) WBPaper00003991
- ceh-18 (Homeobox protein ceh-18;POU domain protein): (allele) WB:WBVar00088899
- F56A11.6 (uncharacterized protein): (RNAi) WBPaper00005123
- gex-2 (Cytoplasmic FMR1-interacting protein homolog): (RNAi) WBPaper00005123
- gex-3 (Membrane-associated protein gex-3): (RNAi) WBPaper00005123
- glp-1 (glp-1/Notch intracellular domain): (allele) WBPaper00001008
- pst-1 (Adenosine 3'-phospho 5'-phosphosulfate transporter 1): (allele) WBPaper00035477
- tbx-8 (T-box transcription factor tbx-8): (allele) WBPaper00006477
- ten-1 (EGF-like domain-containing protein;Teneurin-1;Tox-GHH domain-containing protein): (RNAi) WBPaper00025239
- vab-3 (Paired box protein 6 homolog): (allele) WB:WBVar00143369
- wip-1 (WH2 domain-containing protein): (RNAi) WBPaper00027006

Phenotype: hypodermis disorganized
Hypodermal cells fail to be organized in the same manner as observed in control animals. In C. elegans, hypodermal cells typically organize into distinct dorsal, lateral and ventral rows and cover the entire body.
Identifier: WBPhenotype:0000189
Parent terms: is a epithelial morphology variant
